cyclosporin A
Homo sapiens, DSigDB

Evidence: ChEMBL activity

Targets (13):
- ABCB1 (ATP binding cassette subfamily B member 1)
- ABCC1 (ATP binding cassette subfamily C member 1 (ABCC1 blood group))
- ABCG2 (ATP binding cassette subfamily G member 2 (JR blood group))
- CYP1A2 (cytochrome P450 family 1 subfamily A member 2)
- CYP2C19 (cytochrome P450 family 2 subfamily C member 19)
- CYP2C9 (cytochrome P450 family 2 subfamily C member 9)
- CYP2D6 (cytochrome P450 family 2 subfamily D member 6 (gene/pseudogene))
- CYP3A4 (cytochrome P450 family 3 subfamily A member 4)
- GMNN (geminin DNA replication inhibitor): Potency 7943.3 nM
- JAK1 (Janus kinase 1)
- MTOR (mechanistic target of rapamycin kinase): Potency 10399.2 nM
- NFE2L2 (NFE2 like bZIP transcription factor 2): Potency 6513.1 nM
- PPIA (peptidylprolyl isomerase A)
